GO term: presynaptic cytosol
Species: Danio rerio
Database: Gene Ontology annotations
Description: The region of the cytosol consisting of all cytosol that is part of the presynapse.
Identifier: GO:0099523
Parent terms: is a cytosol; part of presynapse
Aspect: cellular component
Evidence codes: IBA biological aspect of ancestor

Genes annotated directly (1):
- anks1b (ankyrin repeat and sterile alpha motif domain containing 1B): is active in, IBA
